Organism: Mus musculus
Source: miEAA, GO Annotations indirect mature

microRNAs (59):
- mmu-miR-466n-3p
- mmu-miR-130b-3p
- mmu-miR-669m-3p
- mmu-miR-466l-5p
- mmu-miR-124-3p
- mmu-miR-362-3p
- mmu-miR-148a-3p
- mmu-miR-34b-5p
- mmu-miR-210-3p
- mmu-miR-339-5p
- mmu-miR-340-5p
- mmu-miR-669f-3p
- mmu-miR-128-3p
- mmu-miR-466d-3p
- mmu-miR-3065-5p
- mmu-miR-5099
- mmu-miR-3097-3p
- mmu-miR-146a-5p
- mmu-miR-717
- mmu-miR-9-5p
- mmu-miR-713
- mmu-miR-467g
- mmu-miR-425-5p
- mmu-miR-1198-5p
- mmu-miR-1187
- mmu-miR-466i-5p
- mmu-miR-511-3p
- mmu-miR-27a-3p
- mmu-miR-467f
- mmu-miR-144-3p
- mmu-miR-466f-3p
- mmu-miR-181b-5p
- mmu-miR-140-5p
- mmu-miR-29b-2-5p
- mmu-miR-1192
- mmu-miR-290a-5p
- mmu-miR-122-5p
- mmu-miR-466a-5p
- mmu-miR-292a-5p
- mmu-miR-431-5p
- mmu-miR-329-3p
- mmu-miR-466k
- mmu-miR-27b-3p
- mmu-miR-466e-5p
- mmu-miR-495-3p
- mmu-miR-466a-3p
- mmu-miR-466p-5p
- mmu-miR-98-5p
- mmu-miR-669e-5p
- mmu-miR-17-5p
- mmu-miR-19b-3p
- mmu-miR-466i-3p
- mmu-miR-149-5p
- mmu-miR-673-5p
- mmu-miR-466e-3p
- mmu-miR-297b-3p
- mmu-miR-466d-5p
- mmu-miR-223-3p
- mmu-miR-15a-5p

microRNA set: animal organ regeneration (GO:0031100)
